Volume regulated anion channel subunits (LRRC8)
Homo sapiens, HGNC gene groups

References: PMID:24725410, PMID:24790029.

Identifier: HGNC group 1158
Parent terms: subgroup of Ion channels by gating mechanism; subgroup of Chloride channels

Members (5):
LRRC8A, LRRC8B, LRRC8C, LRRC8D, LRRC8E
